# Thick Aortic Valve MP:0010594

Organism: Mus musculus
Source: Enrichr library MGI Mammalian Phenotype Level 4 2024
Set type: genes associated with a phenotype
Resource: http://www.informatics.jax.org/

Genes (14):
- Ackr3 (atypical chemokine receptor 3)
- Adam17 (a disintegrin and metallopeptidase domain 17)
- Adam19 (ADAM metallopeptidase domain 19)
- Adamts19 (ADAM metallopeptidase with thrombospondin type 1 motif 19)
- Efna1 (ephrin A1)
- Efnb2 (ephrin B2)
- Egfr (epidermal growth factor receptor)
- Galnt1 (polypeptide N-acetylgalactosaminyltransferase 1)
- Gja1 (gap junction protein, alpha 1)
- Hbegf (heparin-binding EGF-like growth factor)
- Hey2 (hairy/enhancer-of-split related with YRPW motif 2)
- Kras (Kras proto-oncogene, GTPase)
- Plce1 (phospholipase C, epsilon 1)
- Tnf (tumor necrosis factor)
